Phenotype: increased skin tumor incidence
Species: Mus musculus
Database: Mouse Genome Informatics, Mammalian Phenotype annotations of single-gene genotypes
Description: greater than the expected number of neoplasms in the skin tissue usually in the form of a distinct mass, in a specific population in a given time period
Identifier: MP:0010300
Synonyms: increased skin tumour incidence
Parent terms: is a abnormal skin morphology; is a increased integument system tumor incidence
Child terms with annotated genes: increased pilomatricoma incidence (1); increased fibrohistocytoma incidence (1); increased skin papilloma incidence (22); increased trichoepithelioma incidence (2); increased basal cell carcinoma incidence (4); increased skin hamartoma incidence (1); increased skin squamous cell carcinoma incidence (3); increased cutaneous melanoma incidence (2); increased keratoacanthoma incidence (1)

Genes whose perturbation gives this phenotype (21):
- Eaf2 (ELL associated factor 2): Eaf2<tm1Zhow>/Eaf2<tm1Zhow> PMID:17873910
- Msh6 (mutS homolog 6): Msh6<tm1Htr>/Msh6<tm1Htr> PMID:10545954
- Tom1l2 (target of myb1-like 2 (chicken)): Tom1l2<Gt(XG909)Byg>/Tom1l2<Gt(XG909)Byg> PMID:18343975; Tom1l2<Gt(XG909)Byg>/Tom1l2<+> PMID:18343975
- Tnk1 (tyrosine kinase, non-receptor, 1): Tnk1<tm1Sksuf>/Tnk1<tm1Sksuf> PMID:18974114; Tnk1<tm1Sksuf>/Tnk1<+> PMID:18974114
- Polh (polymerase (DNA directed), eta (RAD 30 related)): Polh<tm1.1Rak>/Polh<tm1.1Rak> PMID:16397220; Polh<tm1.1Rak>/Polh<+> PMID:16397220
- Ppard (peroxisome proliferator activator receptor delta): Ppard<tm1Jps>/Ppard<tm1Jps> PMID:15033975
- Nqo1 (NAD(P)H dehydrogenase, quinone 1): Nqo1<tm1Akj>/Nqo1<tm1Akj> PMID:11085502
- Ercc2 (excision repair cross-complementing rodent repair deficiency, complementation group 2): Ercc2<tm1Jhjh>/Ercc2<tm2(ERCC2)Jhjh> PMID:9651581
- Apc (APC, WNT signaling pathway regulator): Apc<M1Tno>/Apc<+> PMID:23551873
- Cdkn1a (cyclin dependent kinase inhibitor 1A): Cdkn1a<tm1Tyj>/Cdkn1a<tm1Tyj> PMID:11507077
- seb (seborrheic dermatitis): seb/seb PMID:7830374
- Rnf8 (ring finger protein 8): Rnf8<Gt(RRR260)Byg>/Rnf8<Gt(RRR260)Byg> PMID:20385750; Rnf8<Gt(AS0574)Wtsi>/Rnf8<Gt(AS0574)Wtsi> PMID:20385750
- Mlh1 (mutL homolog 1): Mlh1<tm1Rak>/Mlh1<tm1Rak> PMID:18337503; Mlh1<tm1Lisk>/Mlh1<tm1Lisk> PMID:11940649
- Msh2 (mutS homolog 2): Msh2<tm1Whl>/Msh2<tm1Whl> PMID:12234974; Msh2<tm1Htr>/Msh2<tm1Htr> PMID:9443401; Msh2<tm1Htr>/Msh2<+> PMID:9443401
- Pold1 (polymerase (DNA directed), delta 1, catalytic subunit): Pold1<tm1Bdp>/Pold1<tm1Bdp> PMID:12429860; Pold1<tm1.1Bdp>/Pold1<tm1.1Bdp> PMID:19805137
- Nqo2 (N-ribosyldihydronicotinamide quinone reductase 2): Nqo2<tm1Akj>/Nqo2<tm1Akj> PMID:15342368
- Ptch1 (patched 1): Ptch1<tm1Mps>/Ptch1<+> PMID:12648487
- Trp53 (transformation related protein 53): Trp53<tm1Adv>/Trp53<tm1Adv> PMID:15456863; Trp53<tm1Adv>/Trp53<+> PMID:15456863; Trp53<tm3.1Tyj>/Trp53<+> PMID:17510390
- Ndrg2 (N-myc downstream regulated gene 2): Ndrg2<tm1Kmori>/Ndrg2<+> PMID:24569712
- Bap1 (Brca1 associated protein 1): Bap1<em1Test>/Bap1<+> PMID:26896281; Bap1<em2Test>/Bap1<+> PMID:26896281; Bap1<em3Test>/Bap1<+> PMID:26896281
- Plcd1 (phospholipase C, delta 1): Plcd1<tm1Tta>/Plcd1<tm1Tta> PMID:12805213

Further genes annotated to more specific terms (26):
- Aurkb (aurora kinase B)
- Cyld (CYLD lysine 63 deubiquitinase)
- Prkch (protein kinase C, eta)
- Kras (Kras proto-oncogene, GTPase)
- Gstp1 (glutathione S-transferase, pi 1)
- Xpa (xeroderma pigmentosum, complementation group A)
- Tnfrsf1a (tumor necrosis factor receptor superfamily, member 1a)
- Gstp2 (glutathione S-transferase, pi 2)
- Atp2c1 (ATPase, Ca++-sequestering)
- Prkca (protein kinase C, alpha)
- Errfi1 (ERBB receptor feedback inhibitor 1)
- Paqr3 (progestin and adipoQ receptor family member III)
- Chuk (conserved helix-loop-helix ubiquitous kinase)
- Sfn (stratifin)
- Rint1 (RAD50 interactor 1)
- Egr1 (early growth response 1)
- Tnfrsf1b (tumor necrosis factor receptor superfamily, member 1b)
- Atp2a2 (ATPase, Ca++ transporting, cardiac muscle, slow twitch 2)
- Grm1 (glutamate receptor, metabotropic 1)
- Mapkapk5 (MAP kinase-activated protein kinase 5)
- Ds (disorganization)
- Cd34 (CD34 antigen)
- Krt14 (keratin 14)
- Cdk11b (cyclin dependent kinase 11B)
- Krt9 (keratin 9)
- Cdkn2a (cyclin dependent kinase inhibitor 2A)
